GNF-PF-3407
Homo sapiens, DGIdb

Targets (8):
- ALDH1A1 (aldehyde dehydrogenase 1 family member A1): DTC
- APAF1 (apoptotic peptidase activating factor 1): DTC
- ATAD5 (ATPase family AAA domain containing 5): DTC
- EHMT2 (euchromatic histone lysine methyltransferase 2): DTC
- GMNN (geminin DNA replication inhibitor): DTC
- MITF (melanocyte inducing transcription factor): DTC
- SMAD3 (SMAD family member 3): DTC
- TARDBP (TAR DNA binding protein): DTC
